microRNA set: AGGCUGG
Species: Gallus gallus
Database: miEAA, miRBase Seed family mature

microRNAs (1):
gga-miR-456-3p
